lissencephaly
Homo sapiens, Rat Genome Database disease ontology annotations

A congenital nervous system abnormality characterized by the absence of folds in the cerebral cortex and caused_by defective neuronal migration during the 12th to 24th weeks of gestation.

Identifier: DOID:0050453
Synonyms: agyria; broad gyri of cerebrum; ILS; large gyri of cerebrum; lissencephalia; Lissencephalies
Parent terms: is a congenital nervous system abnormality; is a Malformations of Cortical Development, Group II
Child terms with annotated genes: Baraitser-Winter syndrome (2); Miller-Dieker lissencephaly syndrome (6); Norman-Roberts syndrome (2); primary ciliary dyskinesia 47 and lissencephaly (1); autosomal recessive intellectual developmental disorder 34 (1); autosomal recessive intellectual developmental disorder 75 (1); complex cortical dysplasia with other brain malformations 15 (1); lissencephaly 9 with complex brainstem malformation (1); lissencephaly 10 (1); leukoencephalopathy with variable cortical brain malformations and/or hydrocephalus (1); lissencephaly 7 with cerebellar hypoplasia (1); lissencephaly 3 (4); lissencephaly 8 (1); microlissencephaly (5); lissencephaly 1 (4); X-linked lissencephaly 2 (1); X-linked lissencephaly 1 (2); Lissencephaly and Agenesis of Corpus Callosum (1); Cobblestone Lissencephaly (22); Classical Lissencephalies and Subcortical Band Heterotopias (3)
Evidence codes: EXP inferred from experiment; IAGP association of genotype and phenotype; ISS sequence or structural similarity

Genes annotated directly (45):
- ACTG1 (actin gamma 1): IAGP from ClinVar; IAGP from ClinVar PMID:25741868
- ARMC9 (armadillo repeat containing 9): IAGP from ClinVar PMID:17576681
- ARX (aristaless related homeobox): IAGP from ClinVar PMID:25741868; ISS from MouseDO
- ASPM (assembly factor for spindle microtubules): IAGP from ClinVar PMID:19028728
- BASP1 (brain abundant membrane attached signal protein 1): IAGP from ClinVar
- CCND2 (cyclin D2): IAGP from ClinVar PMID:25741868
- CELSR1 (cadherin EGF LAG seven-pass G-type receptor 1): IAGP from ClinVar PMID:25741868
- CEP85L (centrosomal protein 85L): IAGP from ClinVar PMID:25741868; IAGP from ClinVar PMID:32097630
- COL4A2 (collagen type IV alpha 2 chain): IAGP from ClinVar PMID:22209247
- CTDP1 (CTD phosphatase 1): IAGP from ClinVar PMID:14517542; IAGP from ClinVar PMID:25741868
- CTNNA2 (catenin alpha 2): EXP from CTD PMID:30013181
- CTU2 (cytosolic thiouridylase subunit 2): IAGP from ClinVar PMID:25741868
- DAG1 (dystroglycan 1): ISS from MouseDO
- DCX (doublecortin): IAGP from ClinVar; IAGP from ClinVar PMID:11175293; IAGP from ClinVar PMID:11468322; 3 more
- DYNC1H1 (dynein cytoplasmic 1 heavy chain 1): IAGP from ClinVar; IAGP from ClinVar PMID:21076407; IAGP from ClinVar PMID:23603762; 3 more
- ECEL1 (endothelin converting enzyme like 1): IAGP from ClinVar PMID:28492532
- ERCC4 (ERCC excision repair 4, endonuclease catalytic subunit): IAGP from ClinVar PMID:17183314; IAGP from ClinVar PMID:25741868
- GYS2 (glycogen synthase 2): IAGP from ClinVar PMID:28492532
- KAT6B (lysine acetyltransferase 6B): IAGP from ClinVar PMID:22265014
- KCNH1 (potassium voltage-gated channel subfamily H member 1): IAGP from ClinVar PMID:25741868
- KIF2A (kinesin family member 2A): IAGP from ClinVar PMID:25741868
- LAMB1 (laminin subunit beta 1): EXP from CTD; IAGP from ClinVar PMID:25741868
- LONP1 (lon peptidase 1, mitochondrial): IAGP from ClinVar PMID:25741868
- LZTR1 (leucine zipper like post translational regulator 1): IAGP from ClinVar PMID:24362817
- MACF1 (microtubule actin crosslinking factor 1): IAGP from ClinVar PMID:30471716
- MECP2 (methyl-CpG binding protein 2): IAGP from ClinVar PMID:25741868
- NDE1 (nudE neurodevelopment protein 1): EXP from CTD; IAGP from ClinVar
- NUSAP1 (nucleolar and spindle associated protein 1): IAGP from ClinVar PMID:25741868
- PAFAH1B1 (platelet activating factor acetylhydrolase 1b regulatory subunit 1): EXP from CTD; IAGP from ClinVar; IAGP from ClinVar PMID:10441340; 4 more | severity, IAGP PMID:11115846
- PDZD2 (PDZ domain containing 2): IAGP from ClinVar PMID:25741868
- PEX5 (peroxisomal biogenesis factor 5): IAGP from ClinVar PMID:25741868
- POMGNT1 (protein O-linked mannose N-acetylglucosaminyltransferase 1 (beta 1,2-)): IAGP PMID:17559086
- POMT1 (protein O-mannosyltransferase 1): IAGP PMID:17559086
- POMT2 (protein O-mannosyltransferase 2): IAGP PMID:17559086
- RELN (reelin): IAGP from ClinVar
- RTTN (rotatin): IAGP from ClinVar PMID:25741868
- STX7 (syntaxin 7): IAGP from ClinVar PMID:26395554
- TMTC3 (transmembrane O-mannosyltransferase targeting cadherins 3): EXP from CTD
- TUBA1A (tubulin alpha 1a): IAGP from ClinVar; IAGP from ClinVar PMID:17218254; IAGP PMID:17584854; 3 more
- TUBB (tubulin beta class I): IAGP from ClinVar PMID:25741868
- TUBB2B (tubulin beta 2B class IIb): IAGP from ClinVar; IAGP from ClinVar PMID:23001566; IAGP from ClinVar PMID:25741868
- TUBB3 (tubulin beta 3 class III): IAGP from ClinVar
- TUBG1 (tubulin gamma 1): IAGP from ClinVar; IAGP from ClinVar PMID:25741868
- USP14 (ubiquitin specific peptidase 14): IAGP from ClinVar PMID:25741868
- WDR81 (WD repeat domain 81): IAGP from ClinVar; IAGP from ClinVar PMID:25741868

Further genes annotated to more specific terms (34):
LOC126863158, PIDD1, TP73, TSPAN1, FKRP, B4GAT1, HIC1, DDX3X, MYO1C, AQP4, POMK, RXYLT1, MNT, POMGNT2, B3GALNT2, PMS2, DPH1, ACTB, TUBGCP2, FKTN, CACNB1, CIT, LARGE1, COL4A1, SLC26A5-AS1,
CRPPA, CRADD, KATNB1, YWHAE, NKX2-5, CDK5, MYH11, CPAP, GMPPB
